# hyperglycemia

Organism: Caenorhabditis elegans
Source: Alliance of Genome Resources disease annotations
Evidence codes: IEA electronic annotation; IMP mutant phenotype

Abnormally high BLOOD GLUCOSE level.

Associated genes (82):
- adah-1 (adenosine deaminase): marker via orthology, IEA based on Ada (Rno)
- C07D8.6 (NADP-dependent oxidoreductase domain-containing protein): marker via orthology, IEA based on Akr1b1 (Rno)
- C56G3.2 (NADP-dependent oxidoreductase domain-containing protein): marker via orthology, IEA based on Akr1b1 (Rno)
- cnd-1 (Neurogenic differentiation factor 1): implicated via orthology, IEA based on NEUROD1 (Hsa)
- cyc-2.1 (Cytochrome c 2.1): implicated via orthology, IEA based on CYC1 (Sce)
- cyc-2.2 (putative cytochrome c 2.2): implicated via orthology, IEA based on CYC1 (Sce)
- cyp-23A1 (CYtochrome P450 family): implicated via orthology, IEA based on CYP2C9 (Hsa)
- cyp-33A1 (CYtochrome P450 family): implicated via orthology, IEA based on CYP2C9 (Hsa)
- cyp-33B1 (CYtochrome P450 family): implicated via orthology, IEA based on CYP2C9 (Hsa)
- cyp-33C1 (CYtochrome P450 family): implicated via orthology, IEA based on CYP2C9 (Hsa)
- cyp-33C11 (CYtochrome P450 family): implicated via orthology, IEA based on CYP2C9 (Hsa)
- cyp-33C12 (CYtochrome P450 family): implicated via orthology, IEA based on CYP2C9 (Hsa)
- cyp-33C2 (CYtochrome P450 family): implicated via orthology, IEA based on CYP2C9 (Hsa)
- cyp-33C3 (CYtochrome P450 family): implicated via orthology, IEA based on CYP2C9 (Hsa)
- cyp-33C4 (CYtochrome P450 family): implicated via orthology, IEA based on CYP2C9 (Hsa)
- cyp-33C5 (CYtochrome P450 family): implicated via orthology, IEA based on CYP2C9 (Hsa)
- cyp-33C6 (CYtochrome P450 family): implicated via orthology, IEA based on CYP2C9 (Hsa)
- cyp-33C7 (CYtochrome P450 family): implicated via orthology, IEA based on CYP2C9 (Hsa)
- cyp-33C8 (CYtochrome P450 family): implicated via orthology, IEA based on CYP2C9 (Hsa)
- cyp-33C9 (CYtochrome P450 family): implicated via orthology, IEA based on CYP2C9 (Hsa)
- cyp-33D1 (CYtochrome P450 family): implicated via orthology, IEA based on CYP2C9 (Hsa)
- cyp-33D3 (CYtochrome P450 family): implicated via orthology, IEA based on CYP2C9 (Hsa)
- cyp-33E1 (CYtochrome P450 family): implicated via orthology, IEA based on CYP2C9 (Hsa)
- cyp-33E2 (CYtochrome P450 family): implicated via orthology, IEA based on CYP2C9 (Hsa)
- cyp-34A1 (CYtochrome P450 family): implicated via orthology, IEA based on CYP2C9 (Hsa)
- cyp-34A10 (CYtochrome P450 family): implicated via orthology, IEA based on CYP2C9 (Hsa)
- cyp-34A2 (CYtochrome P450 family): implicated via orthology, IEA based on CYP2C9 (Hsa)
- cyp-34A5 (CYtochrome P450 family): implicated via orthology, IEA based on CYP2C9 (Hsa)
- cyp-34A6 (CYtochrome P450 family): implicated via orthology, IEA based on CYP2C9 (Hsa)
- cyp-34A7 (CYtochrome P450 family): implicated via orthology, IEA based on CYP2C9 (Hsa)
- cyp-34A8 (CYtochrome P450 family): implicated via orthology, IEA based on CYP2C9 (Hsa)
- cyp-34A9 (CYtochrome P450 family): implicated via orthology, IEA based on CYP2C9 (Hsa)
- cyp-35A1 (CYtochrome P450 family): implicated via orthology, IEA based on CYP2C9 (Hsa)
- cyp-35A2 (CYtochrome P450 family): implicated via orthology, IEA based on CYP2C9 (Hsa)
- cyp-35A3 (CYtochrome P450 family): implicated via orthology, IEA based on CYP2C9 (Hsa)
- cyp-35A4 (CYtochrome P450 family): implicated via orthology, IEA based on CYP2C9 (Hsa)
- cyp-35A5 (CYtochrome P450 family): implicated via orthology, IEA based on CYP2C9 (Hsa)
- cyp-35B1 (CYtochrome P450 family): implicated via orthology, IEA based on CYP2C9 (Hsa)
- cyp-35B2 (CYtochrome P450 family): implicated via orthology, IEA based on CYP2C9 (Hsa)
- cyp-35B3 (CYtochrome P450 family): implicated via orthology, IEA based on CYP2C9 (Hsa)
- cyp-35C1 (CYtochrome P450 family): implicated via orthology, IEA based on CYP2C9 (Hsa)
- cyp-35D1 (putative cytochrome P450 cyp-35D1): implicated via orthology, IEA based on CYP2C9 (Hsa)
- cyp-36A1 (putative cytochrome P450 CYP36A1): implicated via orthology, IEA based on CYP2C9 (Hsa)
- dach-1 (CYtochrome P450 family): implicated via orthology, IEA based on CYP2C9 (Hsa)
- dhrr-1 (G_PROTEIN_RECEP_F2_4 domain-containing protein): implicated via orthology, IEA based on Glp1r (Rno) | marker via orthology, IEA based on Gipr (Rno)
- dop-1 (Dopamine receptor 1): marker via orthology, IEA based on Drd1 (Rno)
- exc-15 (NADP-dependent oxidoreductase domain-containing protein): marker via orthology, IEA based on Akr1b1 (Rno)
- F46H5.4 (C2 DOCK-type domain-containing protein): implicated via orthology, IEA based on Dock8 (Rno)
- glrx-5 (Glutaredoxin-related protein 5, mitochondrial): implicated via orthology, IEA based on GLRX5 (Hsa)
- gpx-3 (Glutathione peroxidase 3): implicated via orthology, IEA based on GPX1 (Hsa)
- grk-2 (G protein-coupled receptor kinase 2): implicated via orthology, IEA based on Grk2 (Rno)
- hif-1 (Hypoxia-inducible factor 1;PAS domain-containing protein): marker via orthology, IEA based on Epas1 (Rno)
- hsp-60 (Chaperonin homolog Hsp-60, mitochondrial;Heat shock protein 60): marker via orthology, IEA based on Hspd1 (Rno)
- hxk-1 (Phosphotransferase): implicated via orthology, IEA based on GLK1 (Sce)
- K03B8.6 (uncharacterized protein): marker via orthology, IEA based on Mmp9 (Rno)
- ldh-1 (L-lactate dehydrogenase): marker via orthology, IEA based on Ldha (Rno)
- mdh-2 (Malate dehydrogenase, mitochondrial): implicated, IMP (cer18) PMID:34718610; IMP (cer10) PMID:34718610
- mec-6 (Mechanosensory abnormality protein 6): implicated via orthology, IEA based on PON1 (Hsa)
- mtm-5 (Myotubularin-related protein 5): implicated via orthology, IEA based on Sbf1 (Rno)
- npr-14 (G-protein coupled receptors family 1 profile domain-containing protein): marker via orthology, IEA based on Hcrtr2 (Rno)
- paqr-1 (Adiponectin receptor protein 1;Progestin and adipoQ receptor-like protein 1): marker via orthology, IEA based on Adipor1 (Rno)
- paqr-2 (Adiponectin receptor protein): marker via orthology, IEA based on Adipor1 (Rno)
- pat-2 (Integrin alpha pat-2): marker via orthology, IEA based on ITGAV (Hsa)
- pkc-2 (Protein kinase C;Protein kinase C-like 2): implicated via orthology, IEA based on Prkcb (Rno)
- pkc-3 (Protein kinase C-like 3): implicated via orthology, IEA based on Prkcz (Rno)
- poml-2 (Arylesterase): implicated via orthology, IEA based on PON1 (Hsa)
- poml-3 (SMP-30/Gluconolactonase/LRE-like region domain-containing protein): implicated via orthology, IEA based on PON1 (Hsa)
- poml-4 (Arylesterase): implicated via orthology, IEA based on PON1 (Hsa)
- ptc-1 (Protein patched homolog 1;SSD domain-containing protein): marker via orthology, IEA based on PTCH1 (Hsa)
- ptc-3 (Protein patched homolog 3): marker via orthology, IEA based on PTCH1 (Hsa)
- pyk-1 (Pyruvate kinase): marker via orthology, IEA based on Pklr (Rno)
- sdn-1 (Syndecan;putative syndecan): marker via orthology, IEA based on SDC1 (Hsa)
- ser-1 (G-protein coupled receptors family 1 profile domain-containing protein): implicated via orthology, IEA based on Htr2a (Rno)
- sli-1 (E3 ubiquitin-protein ligase CBL): marker via orthology, IEA based on Cbl (Rno)
- sod-1 (Superoxide dismutase): implicated via orthology, IEA based on SOD1 (Hsa)
- sod-5 (Superoxide dismutase): implicated via orthology, IEA based on SOD1 (Hsa)
- unc-52 (Basement membrane proteoglycan;Basement membrane-specific heparan sulfate proteoglycan core protein;Ig-like domain-containing protein): marker via orthology, IEA based on HSPG2 (Hsa)
- Y39G8B.1 (NADP-dependent oxidoreductase domain-containing protein): marker via orthology, IEA based on Akr1b1 (Rno)
- Y39G8B.2 (NADP-dependent oxidoreductase domain-containing protein): marker via orthology, IEA based on Akr1b1 (Rno)
- ZC443.1 (NADP-dependent oxidoreductase domain-containing protein): marker via orthology, IEA based on Akr1b1 (Rno)
- zmp-2 (Matrix metalloproteinase-B): marker via orthology, IEA based on Mmp9 (Rno)
- zmp-3 (Matrix metalloproteinase-C): marker via orthology, IEA based on Mmp9 (Rno)

Further genes annotated to more specific terms (6):
acs-20, acs-22, coq-2, ngn-1, prdx-3, vab-3

Identifier: DOID:4195
Synonyms: Hyperglycemias; Postprandial Hyperglycemia; Postprandial Hyperglycemias
Parent terms: is a glucose metabolism disease
Child terms with annotated genes: glucose intolerance (14)
